Organism: Homo sapiens
Source: miEAA, miRTarBase mature

microRNAs (19):
hsa-miR-548ah-3p, hsa-miR-548d-3p, hsa-miR-548t-3p, hsa-miR-548c-3p, hsa-miR-548z, hsa-miR-548h-3p, hsa-miR-548am-3p, hsa-miR-548ac, hsa-miR-548j-3p, hsa-miR-548bb-3p, hsa-miR-302b-5p, hsa-miR-548aa, hsa-miR-548x-3p, hsa-miR-548ae-3p, hsa-miR-548aj-3p, hsa-miR-548aq-3p, hsa-miR-548ap-3p, hsa-miR-302d-5p, hsa-miR-10a-5p

microRNA set: COL4A3
